Allograft rejection
Homo sapiens, miEAA, miRPathDB KEGG mature

microRNAs (7):
hsa-miR-146a-5p hsa-miR-148a-3p hsa-miR-152-3p hsa-miR-34a-5p hsa-miR-503-3p hsa-miR-6750-5p hsa-miR-6822-5p
